# regulation of cellular component size (GO:0032535)

Organism: Mus musculus
Source: miEAA, GO Annotations indirect mature

microRNAs (37):
mmu-miR-144-3p, mmu-miR-148a-3p, mmu-miR-152-3p, mmu-miR-17-5p, mmu-miR-18a-5p, mmu-miR-19a-3p, mmu-miR-19b-3p, mmu-miR-205-5p, mmu-miR-20a-5p, mmu-miR-214-3p, mmu-miR-216a-5p, mmu-miR-217-5p, mmu-miR-21a-5p, mmu-miR-23a-5p, mmu-miR-26a-5p, mmu-miR-26b-5p, mmu-miR-301a-3p, mmu-miR-335-3p, mmu-miR-344d-3p, mmu-miR-344e-3p, mmu-miR-3473a, mmu-miR-365-3p, mmu-miR-369-3p, mmu-miR-374b-5p, mmu-miR-410-3p,
mmu-miR-466f-5p, mmu-miR-466h-5p, mmu-miR-466j, mmu-miR-466m-5p, mmu-miR-466q, mmu-miR-486a-5p, mmu-miR-494-3p, mmu-miR-499-5p, mmu-miR-568, mmu-miR-669m-5p, mmu-miR-687, mmu-miR-696
